GO term: cellular response to diacyl bacterial lipopeptide
Species: Bos taurus
Database: Gene Ontology annotations
Description: Any process that results in a change in state or activity of a cell (in terms of movement, secretion, enzyme production, gene expression, etc.) as a result of a diacylated bacterial lipopeptide stimulus.
Identifier: GO:0071726
Synonyms: cellular response to diacylated bacterial lipoprotein
Parent terms: is a cellular response to bacterial lipopeptide; is a response to diacyl bacterial lipopeptide
Aspect: biological process
Evidence codes: IBA biological aspect of ancestor; ISS sequence or structural similarity

Genes annotated directly (4):
- TLR2 (toll like receptor 2): involved in, ISS
- CD36 (CD36 molecule (CD36 blood group)): involved in, ISS
- CD14 (CD14 molecule): involved in, ISS
- TLR6 (toll like receptor 6): involved in, IBA; ISS
